Disease: Atheroma
Species: Homo sapiens
Database: DisGeNET, curated associations
UMLS: C0264956
Class: Pathologic Function

Associated genes (5):
- PARP1 (poly(ADP-ribose) polymerase 1): score 0.30; CTD; 1 papers
- APOE (apolipoprotein E): score 0.30; CTD; 11 papers
- BSG (basigin (Ok blood group)): score 0.30; CTD; 1 papers
- NR1I2 (nuclear receptor subfamily 1 group I member 2): score 0.30; CTD; 1 papers
- NR1H4 (nuclear receptor subfamily 1 group H member 4): score 0.30; CTD; 1 papers
